Organism: Mus musculus
Source: miEAA, NPInter mature

microRNAs (5):
mmu-miR-1a-3p, mmu-miR-201-5p, mmu-miR-206-3p, mmu-miR-378a-3p, mmu-miR-7a-1-3p

microRNA set: Fstl1
